histone methyltransferase activity (H3-K4 specific) (GO:0042800)
Caenorhabditis elegans, WormEnrichr library GO Molecular Function AutoRIF

Set type: genes linked to the term through PubMed papers that mention both

Genes (38):
ajm-1, ash-2, cbp-1, ccar-1, cec-3, cep-1, dpy-21, dpy-27, dpy-30, egl-1, hpl-1, hpl-2, htz-1, lin-11, lin-12, lin-61, lsy-27, lys-4, mes-2, mes-3, mes-4, mes-6, metl-5, morc-1, prmt-5,
prmt-7, prmt-9, rbbp-5, rbr-2, rict-1, set-1, set-16, set-2, set-4, unc-4, utx-1, wdr-46, wdr-5.1
